EGLN3 (Homo sapiens): relations recorded in MSigDB transcription factor motif sets

EGLN3 has its expression controlled by POU2F1; TCF3; ZEB1.